Phenotype: resistance to chemicals: decreased (CG-1521) (part 1 of 2)
Species: Saccharomyces cerevisiae S288C
Database: Saccharomyces Genome Database phenotype annotations
Parent terms: is a resistance to chemicals: decreased

Genes whose perturbation gives this phenotype (908):
- AAD4: null, systematic mutation set PMID:24968945
- AAT2: null, systematic mutation set PMID:24968945
- ABP140: null, systematic mutation set PMID:24968945
- ACB1: null, systematic mutation set PMID:24968945
- ADA2: null, systematic mutation set PMID:24968945
- ADE1: null, systematic mutation set PMID:24968945
- ADE12: null, systematic mutation set PMID:24968945
- ADE2: null, systematic mutation set PMID:24968945
- ADE3: null, systematic mutation set PMID:24968945
- ADE4: null, systematic mutation set PMID:24968945
- ADE6: null, systematic mutation set PMID:24968945
- ADE8: null, systematic mutation set PMID:24968945
- AFR1: null, systematic mutation set PMID:24968945
- AFT1: null, systematic mutation set PMID:24968945
- AGP2: null, systematic mutation set PMID:24968945
- AHC1: null, systematic mutation set PMID:24968945
- AIM10: null, systematic mutation set PMID:24968945
- AIM32: null, systematic mutation set PMID:24968945
- AIM34: null, systematic mutation set PMID:24968945
- AIM4: null, systematic mutation set PMID:24968945
- ALG12: null, systematic mutation set PMID:24968945
- ALG6: null, systematic mutation set PMID:24968945
- ALG8: null, systematic mutation set PMID:24968945
- ALO1: null, systematic mutation set PMID:24968945
- ALT1: null, systematic mutation set PMID:24968945
- ANP1: null, systematic mutation set PMID:24968945
- APD1: null, systematic mutation set PMID:24968945; null, systematic mutation set PMID:25755069
- APE3: null, systematic mutation set PMID:24968945
- APL5: null, systematic mutation set PMID:24968945
- APS1: null, systematic mutation set PMID:24968945
- APT1: null, systematic mutation set PMID:24968945
- ARA2: null, systematic mutation set PMID:24968945
- ARD1: null, systematic mutation set PMID:24968945
- ARF2: null, systematic mutation set PMID:24968945
- ARL1: null, systematic mutation set PMID:24968945
- ARL3: null, systematic mutation set PMID:24968945
- ARO1: null, systematic mutation set PMID:24968945
- ARO2: null, systematic mutation set PMID:24968945
- ARO4: null, systematic mutation set PMID:24968945
- ARO7: null, systematic mutation set PMID:24968945
- ARP5: null, systematic mutation set PMID:24968945
- ARP6: null, systematic mutation set PMID:24968945
- ARP8: null, systematic mutation set PMID:24968945
- ARR2: null, systematic mutation set PMID:24968945
- ART5: null, systematic mutation set PMID:24968945
- ARV1: null, systematic mutation set PMID:24968945
- ARX1: null, systematic mutation set PMID:24968945
- ATE1: null, systematic mutation set PMID:24968945
- ATG12: null, systematic mutation set PMID:24968945
- ATG15: null, systematic mutation set PMID:24968945
- ATG17: null, systematic mutation set PMID:24968945
- ATG21: null, systematic mutation set PMID:24968945
- ATG27: null, systematic mutation set PMID:24968945
- ATG3: null, systematic mutation set PMID:24968945
- ATG9 (autophagy protein ATG9): null, systematic mutation set PMID:24968945
- ATP1 (F1F0 ATP synthase subunit alpha): null, systematic mutation set PMID:24968945
- ATP11: null, systematic mutation set PMID:24968945
- ATP12: null, systematic mutation set PMID:24968945
- ATP22: null, systematic mutation set PMID:24968945
- AVL9: null, systematic mutation set PMID:24968945
- AVT4: null, systematic mutation set PMID:24968945
- AZF1: null, systematic mutation set PMID:24968945
- BAP2: null, systematic mutation set PMID:24968945
- BCK1: null, systematic mutation set PMID:24968945
- BEM1: null, systematic mutation set PMID:24968945
- BEM4: null, systematic mutation set PMID:24968945
- BFR1: null, systematic mutation set PMID:24968945
- BMH1: null, systematic mutation set PMID:24968945
- BMH2: null, systematic mutation set PMID:24968945
- BNI1: null, systematic mutation set PMID:24968945
- BOL3 (Bol3p): null, systematic mutation set PMID:24968945
- BRE1: null, systematic mutation set PMID:24968945
- BRE2: null, systematic mutation set PMID:24968945
- BRE5: null, systematic mutation set PMID:24968945
- BRP1: null, systematic mutation set PMID:24968945
- BRR1: null, systematic mutation set PMID:24968945
- BUD16: null, systematic mutation set PMID:24968945
- BUD25 (Bud25p): null, systematic mutation set PMID:24968945
- BUD28: null, systematic mutation set PMID:24968945
- BUD32: null, systematic mutation set PMID:24968945
- BUD7: null, systematic mutation set PMID:24968945
- BUR2 (Bur2p): null, systematic mutation set PMID:24968945
- CAF40 (CCR4-NOT core subunit CAF40): null, systematic mutation set PMID:24968945
- CAX4: null, systematic mutation set PMID:24968945
- CBC2: null, systematic mutation set PMID:24968945
- CBF1: null, systematic mutation set PMID:24968945
- CCC1: null, systematic mutation set PMID:24968945
- CCC2: null, systematic mutation set PMID:24968945
- CCH1: null, systematic mutation set PMID:24968945
- CCS1: null, systematic mutation set PMID:24968945; null, systematic mutation set PMID:25755069
- CCW12: null, systematic mutation set PMID:24968945
- CCZ1: null, systematic mutation set PMID:24968945
- CDC10: null, systematic mutation set PMID:24968945
- CDC40: null, systematic mutation set PMID:24968945
- CDC50: null, systematic mutation set PMID:24968945
- CDC73: null, systematic mutation set PMID:24968945
- CEM1: null, systematic mutation set PMID:24968945
- CGI121: null, systematic mutation set PMID:24968945
- CGR1: null, systematic mutation set PMID:24968945
- CHC1: null, systematic mutation set PMID:24968945
- CHS3: null, systematic mutation set PMID:24968945
- CHS5: null, systematic mutation set PMID:24968945
- CIK1 (Cik1p): null, systematic mutation set PMID:24968945
- CIT1: null, systematic mutation set PMID:24968945
- CKB1 (casein kinase 2 regulatory subunit CKB1): null, systematic mutation set PMID:24968945
- CKB2: null, systematic mutation set PMID:24968945
- CLA4: null, systematic mutation set PMID:24968945
- CLB3: null, systematic mutation set PMID:24968945
- CLC1: null, systematic mutation set PMID:24968945
- CLN2: null, systematic mutation set PMID:24968945
- CNM67 (Cnm67p): null, systematic mutation set PMID:24968945
- COG1: null, systematic mutation set PMID:24968945
- COQ11: null, systematic mutation set PMID:24968945
- COX15: null, systematic mutation set PMID:24968945
- CPS1: null, systematic mutation set PMID:24968945
- CRD1 (cardiolipin synthase): null, systematic mutation set PMID:24968945
- CSF1 (Csf1p): null, systematic mutation set PMID:24968945
- CSH1: null, systematic mutation set PMID:24968945
- CSM1: null, systematic mutation set PMID:24968945
- CSR1: null, systematic mutation set PMID:24968945
- CST26: null, systematic mutation set PMID:24968945
- CTI6: null, systematic mutation set PMID:24968945
- CTK1: null, systematic mutation set PMID:24968945
- CTK2: null, systematic mutation set PMID:24968945
- CTK3: null, systematic mutation set PMID:24968945
- CTP1: null, systematic mutation set PMID:24968945
- CTR1 (high-affinity Cu transporter CTR1): null, systematic mutation set PMID:24968945
- CUE1: null, systematic mutation set PMID:24968945
- CYB5: null, systematic mutation set PMID:24968945
- CYC8: null, systematic mutation set PMID:24968945
- DAL81: null, systematic mutation set PMID:24968945
- DAP1: null, systematic mutation set PMID:24968945
- DAP2: null, systematic mutation set PMID:24968945
- DBF2: null, systematic mutation set PMID:24968945
- DCV1: null, systematic mutation set PMID:24968945
- DDC1: null, systematic mutation set PMID:24968945
- DDE1: null, systematic mutation set PMID:24968945
- DDI1: null, systematic mutation set PMID:24968945
- DEF1: null, systematic mutation set PMID:24968945
- DEG1: null, systematic mutation set PMID:24968945
- DEP1: null, systematic mutation set PMID:24968945
- DER1: null, systematic mutation set PMID:24968945
- DFG16: null, systematic mutation set PMID:24968945
- DGR2: null, systematic mutation set PMID:24968945
- DHH1 (DExD/H-box ATP-dependent RNA helicase DHH1): null, systematic mutation set PMID:24968945
- DIA4: null, systematic mutation set PMID:24968945
- DLD1: null, systematic mutation set PMID:24968945
- DLT1: null, systematic mutation set PMID:24968945
- DMA2: null, systematic mutation set PMID:24968945
- DNF2: null, systematic mutation set PMID:24968945
- DOA1: null, systematic mutation set PMID:24968945
- DOA4: null, systematic mutation set PMID:24968945
- DOM34 (ribosome dissociation factor DOM34): null, systematic mutation set PMID:24968945
- DOT1: null, systematic mutation set PMID:24968945
- DPB3: null, systematic mutation set PMID:24968945
- DRN1: null, systematic mutation set PMID:24968945
- DRS2: null, systematic mutation set PMID:24968945
- DSC3: null, systematic mutation set PMID:24968945
- DTR1: null, systematic mutation set PMID:24968945
- DUG2 (glutamine amidotransferase subunit DUG2): null, systematic mutation set PMID:24968945
- DUS1: null, systematic mutation set PMID:24968945
- ECM1: null, systematic mutation set PMID:24968945
- ECM30: null, systematic mutation set PMID:24968945
- ECM8: null, systematic mutation set PMID:24968945
- EIS1: null, systematic mutation set PMID:24968945
- ELF1: null, systematic mutation set PMID:24968945
- ELO2: null, systematic mutation set PMID:24968945
- ELO3: null, systematic mutation set PMID:24968945
- EMC1: null, systematic mutation set PMID:24968945
- EMC3: null, systematic mutation set PMID:24968945
- EMC6: null, systematic mutation set PMID:24968945
- EMI1: null, systematic mutation set PMID:24968945
- EMI2: null, systematic mutation set PMID:24968945
- EMP46: null, systematic mutation set PMID:24968945
- END3: null, systematic mutation set PMID:24968945
- ENT1: null, systematic mutation set PMID:24968945
- ENT4: null, systematic mutation set PMID:24968945
- ENV11: null, systematic mutation set PMID:24968945
- ENV9: null, systematic mutation set PMID:24968945
- EOS1: null, systematic mutation set PMID:24968945; null, systematic mutation set PMID:25755069
- ERD1: null, systematic mutation set PMID:24968945
- ERG2: null, systematic mutation set PMID:24968945
- ERG28: null, systematic mutation set PMID:24968945
- ERG3: null, systematic mutation set PMID:24968945
- ERG4: null, systematic mutation set PMID:24968945
- ERG5: null, systematic mutation set PMID:24968945
- ERG6: null, systematic mutation set PMID:24968945
- ERV14: null, systematic mutation set PMID:24968945
- ESBP6: null, systematic mutation set PMID:24968945
- ESC8 (Esc8p): null, systematic mutation set PMID:24968945
- EST1: null, systematic mutation set PMID:24968945
- ETR1: null, systematic mutation set PMID:24968945
- FAB1: null, systematic mutation set PMID:24968945
- FAR10: null, systematic mutation set PMID:24968945
- FAR11: null, systematic mutation set PMID:24968945
- FAR3: null, systematic mutation set PMID:24968945
- FAR7: null, systematic mutation set PMID:24968945
- FAR8: null, systematic mutation set PMID:24968945
- FAT3: null, systematic mutation set PMID:24968945
- FES1: null, systematic mutation set PMID:24968945
- FET3: null, systematic mutation set PMID:24968945
- FKS1: null, systematic mutation set PMID:24968945
- FLO10: null, systematic mutation set PMID:24968945
- FMC1: null, systematic mutation set PMID:24968945
- FMP16: null, systematic mutation set PMID:24968945
- FOB1: null, systematic mutation set PMID:24968945
- FPK1: null, systematic mutation set PMID:24968945
- FPS1: null, systematic mutation set PMID:24968945
- FRE1: null, systematic mutation set PMID:24968945
- FRE2: null, systematic mutation set PMID:24968945
- FRE5: null, systematic mutation set PMID:24968945
- FRT1: null, systematic mutation set PMID:24968945
- FTR1: null, systematic mutation set PMID:24968945
- FUM1: null, systematic mutation set PMID:24968945
- FYV10: null, systematic mutation set PMID:24968945
- GAL10: null, systematic mutation set PMID:24968945
- GAL80: null, systematic mutation set PMID:24968945
- GCN5: null, systematic mutation set PMID:24968945
- GCS1: null, systematic mutation set PMID:24968945
- GCV2: null, systematic mutation set PMID:24968945
- GEF1: null, systematic mutation set PMID:24968945
- GEP4: null, systematic mutation set PMID:24968945
- GET1: null, systematic mutation set PMID:24968945
- GET2: null, systematic mutation set PMID:24968945
- GET3: null, systematic mutation set PMID:24968945
- GET4: null, systematic mutation set PMID:24968945
- GGC1: null, systematic mutation set PMID:24968945
- GID7 (glucose-induced degradation complex subunit GID7): null, systematic mutation set PMID:24968945
- GIM3: null, systematic mutation set PMID:24968945
- GIM5: null, systematic mutation set PMID:24968945
- GIS1: null, systematic mutation set PMID:24968945
- GIS2: null, systematic mutation set PMID:24968945
- GLO3: null, systematic mutation set PMID:24968945
- GLY1 (threonine aldolase GLY1): null, systematic mutation set PMID:24968945
- GNP1: null, systematic mutation set PMID:24968945
- GON7: null, systematic mutation set PMID:24968945
- GRR1: null, systematic mutation set PMID:24968945
- GRS1: null, systematic mutation set PMID:24968945
- GRX1: null, systematic mutation set PMID:24968945
- GRX3: null, systematic mutation set PMID:24968945
- GRX4: null, systematic mutation set PMID:24968945
- GRX5: null, systematic mutation set PMID:24968945; null, systematic mutation set PMID:25755069
- GTA1: null, systematic mutation set PMID:24968945
- GTO1: null, systematic mutation set PMID:24968945
- GTO3: null, systematic mutation set PMID:24968945
- GTR1: null, systematic mutation set PMID:24968945
- GTR2: null, systematic mutation set PMID:24968945
- GYP1: null, systematic mutation set PMID:24968945
- HAL5: null, systematic mutation set PMID:24968945
- HAP4: null, systematic mutation set PMID:24968945
- HAP5: null, systematic mutation set PMID:24968945
- HBS1: null, systematic mutation set PMID:24968945
- HDA2: null, systematic mutation set PMID:24968945
- HEK2: null, systematic mutation set PMID:24968945
- HEM14: null, systematic mutation set PMID:24968945
- HEM25 (Hem25p): null, systematic mutation set PMID:24968945
- HFI1: null, systematic mutation set PMID:24968945
- HIS1: null, systematic mutation set PMID:24968945
- HIS7: null, systematic mutation set PMID:24968945
- HLJ1: null, systematic mutation set PMID:24968945
- HMO1: null, systematic mutation set PMID:24968945
- HMT1: null, systematic mutation set PMID:24968945
- HNT3: null, systematic mutation set PMID:24968945
- HOC1: null, systematic mutation set PMID:24968945
- HOF1: null, systematic mutation set PMID:24968945
- HOG1: null, systematic mutation set PMID:24968945
- HOM3: null, systematic mutation set PMID:24968945
- HOM6: null, systematic mutation set PMID:24968945
- HPM1: null, systematic mutation set PMID:24968945
- HPR1 (Hpr1p): null, systematic mutation set PMID:24968945
- HRD1: null, systematic mutation set PMID:24968945
- HRD3: null, systematic mutation set PMID:24968945
- HSC82: null, systematic mutation set PMID:24968945
- HSP12: null, systematic mutation set PMID:24968945
- HSP150: null, systematic mutation set PMID:24968945
- HTL1: null, systematic mutation set PMID:24968945
- HTZ1: null, systematic mutation set PMID:24968945
- HUR1: null, systematic mutation set PMID:24968945
- HXK2: null, systematic mutation set PMID:24968945
- HXT3: null, systematic mutation set PMID:24968945
- IDP2: null, systematic mutation set PMID:24968945
- IES6: null, systematic mutation set PMID:24968945
- IFM1: null, systematic mutation set PMID:24968945
- ILM1: null, systematic mutation set PMID:24968945
- ILV1: null, systematic mutation set PMID:24968945
- IMP1: null, systematic mutation set PMID:24968945
- INA17: null, systematic mutation set PMID:24968945
- INO2: null, systematic mutation set PMID:24968945
- IPT1: null, systematic mutation set PMID:24968945
- IRA2: null, systematic mutation set PMID:24968945
- IRS4: null, systematic mutation set PMID:24968945
- ISA1: null, systematic mutation set PMID:24968945
- ISC1: null, systematic mutation set PMID:24968945
- IST3: null, systematic mutation set PMID:24968945
- ISU1: null, systematic mutation set PMID:24968945
- ISW1: null, systematic mutation set PMID:24968945
- ITR1: null, systematic mutation set PMID:24968945
- IZH1: null, systematic mutation set PMID:24968945
- IZH2: null, systematic mutation set PMID:24968945
- JIP3: null, systematic mutation set PMID:24968945
- KCH1: null, systematic mutation set PMID:24968945
- KCS1: null, systematic mutation set PMID:24968945
- KEL1: null, systematic mutation set PMID:24968945
- KHA1 (Kha1p): null, systematic mutation set PMID:24968945
- KTR1: null, systematic mutation set PMID:24968945
- KTR4: null, systematic mutation set PMID:24968945
- LAT1: null, systematic mutation set PMID:24968945
- LCB3: null, systematic mutation set PMID:24968945
- LCB4: null, systematic mutation set PMID:24968945
- LDB16: null, systematic mutation set PMID:24968945
- LDB19: null, systematic mutation set PMID:24968945
- LEM3: null, systematic mutation set PMID:24968945
- LEO1 (Paf1-complex subunit LEO1): null, systematic mutation set PMID:24968945
- LEU3: null, systematic mutation set PMID:24968945
- LGE1: null, systematic mutation set PMID:24968945
- LIP2: null, systematic mutation set PMID:24968945
- LOA1: null, systematic mutation set PMID:24968945
- LRS4: null, systematic mutation set PMID:24968945
- LSM1: null, systematic mutation set PMID:24968945
- LSM12 (Lsm12p): null, systematic mutation set PMID:24968945
- LSM6: null, systematic mutation set PMID:24968945
- LSM7: null, systematic mutation set PMID:24968945
- LST4: null, systematic mutation set PMID:24968945
- LST7 (Lst7p): null, systematic mutation set PMID:24968945
- LTV1: null, systematic mutation set PMID:24968945
- LUG1: null, systematic mutation set PMID:24968945
- LYS20: null, systematic mutation set PMID:24968945
- LYS5: null, systematic mutation set PMID:24968945
- MAC1: null, systematic mutation set PMID:24968945
- MAL31: null, systematic mutation set PMID:24968945
- MAL33: null, systematic mutation set PMID:24968945
- MAP1: null, systematic mutation set PMID:24968945
- MAY24 (May24p): null, systematic mutation set PMID:24968945
- MCH5: null, systematic mutation set PMID:24968945
- MCK1: null, systematic mutation set PMID:24968945
- MCR1: null, systematic mutation set PMID:24968945
- MCT1: null, systematic mutation set PMID:24968945
- MCX1: null, systematic mutation set PMID:24968945
- MDH1: null, systematic mutation set PMID:24968945
- MDM10: null, systematic mutation set PMID:24968945
- MDM30: null, systematic mutation set PMID:24968945
- MDM31: null, systematic mutation set PMID:24968945
- MDM34: null, systematic mutation set PMID:24968945
- MDM35: null, systematic mutation set PMID:24968945
- MDS3: null, systematic mutation set PMID:24968945
- MEF1: null, systematic mutation set PMID:24968945
- MEH1: null, systematic mutation set PMID:24968945
- MET18: null, systematic mutation set PMID:24968945
- MFA2: null, systematic mutation set PMID:24968945
- MFT1: null, systematic mutation set PMID:24968945
- MGM1: null, systematic mutation set PMID:24968945
- MGM101: null, systematic mutation set PMID:24968945
- MGR2: null, systematic mutation set PMID:24968945
- MIC27: null, systematic mutation set PMID:24968945
- MID2: null, systematic mutation set PMID:24968945
- MIT1: null, systematic mutation set PMID:24968945
- MKS1: null, systematic mutation set PMID:24968945
- MLH1 (mismatch repair ATPase MLH1): null, systematic mutation set PMID:24968945
- MLP1: null, systematic mutation set PMID:24968945
- MLP2: null, systematic mutation set PMID:24968945
- MMR1 (Mmr1p): null, systematic mutation set PMID:24968945
- MMS4: null, systematic mutation set PMID:24968945
- MNN10: null, systematic mutation set PMID:24968945
- MNN11: null, systematic mutation set PMID:24968945
- MNN2: null, systematic mutation set PMID:24968945
- MOG1: null, systematic mutation set PMID:24968945
- MON1: null, systematic mutation set PMID:24968945
- MON2: null, systematic mutation set PMID:24968945
- MPD1: null, systematic mutation set PMID:24968945
- MRC1: null, systematic mutation set PMID:24968945
- MRPL27: null, systematic mutation set PMID:24968945
- MRS2: null, systematic mutation set PMID:24968945
- MRS3: null, systematic mutation set PMID:24968945
- MRS4: null, systematic mutation set PMID:24968945
- MRX14: null, systematic mutation set PMID:24968945
- MRX3: null, systematic mutation set PMID:24968945
- MSC6: null, systematic mutation set PMID:24968945
- MSC7: null, systematic mutation set PMID:24968945
- MSY1: null, systematic mutation set PMID:24968945
- MTC2: null, systematic mutation set PMID:24968945
- MTC3: null, systematic mutation set PMID:24968945
- MTC4: null, systematic mutation set PMID:24968945
- MTC5: null, systematic mutation set PMID:24968945
- MTC6: null, systematic mutation set PMID:24968945
- MTF2: null, systematic mutation set PMID:24968945
- MTM1: null, systematic mutation set PMID:24968945
- MUD2: null, systematic mutation set PMID:24968945
- NAT3: null, systematic mutation set PMID:24968945
- NBP2: null, systematic mutation set PMID:24968945
- NCE101: null, systematic mutation set PMID:24968945
- NCL1: null, systematic mutation set PMID:24968945
- NEL1: null, systematic mutation set PMID:24968945
- NEM1: null, systematic mutation set PMID:24968945
- NGG1: null, systematic mutation set PMID:24968945
- NGR1: null, systematic mutation set PMID:24968945
- NHA1: null, systematic mutation set PMID:24968945
- NHX1: null, systematic mutation set PMID:24968945
- NOP16: null, systematic mutation set PMID:24968945
- NPC2: null, systematic mutation set PMID:24968945
- NPL3: null, systematic mutation set PMID:24968945
- NPP1: null, systematic mutation set PMID:24968945
- NPT1: null, systematic mutation set PMID:24968945
- NRG2: null, systematic mutation set PMID:24968945
- NTH1: null, systematic mutation set PMID:24968945
- NUP120: null, systematic mutation set PMID:24968945
- NUP188: null, systematic mutation set PMID:24968945
- NUP84: null, systematic mutation set PMID:24968945
- OCA5: null, systematic mutation set PMID:24968945
- OCH1: null, systematic mutation set PMID:24968945
- ODC2: null, systematic mutation set PMID:24968945
- OM14: null, systematic mutation set PMID:24968945
- OPI1: null, systematic mutation set PMID:24968945
- OPI3: null, systematic mutation set PMID:24968945
- OPI6: null, systematic mutation set PMID:24968945
- OPI9 (Dubious open reading frame; unlikely to encode a functional protein, based on available experimental and comparative sequence data; partially overlaps the verified ORF VRP1/YLR337C): null, systematic mutation set PMID:24968945
- OPT2: null, systematic mutation set PMID:24968945
- ORM1: null, systematic mutation set PMID:24968945
- ORM2: null, systematic mutation set PMID:24968945
- PAA1: null, systematic mutation set PMID:24968945
- PAC1: null, systematic mutation set PMID:24968945
- PAN3: null, systematic mutation set PMID:24968945
- PAR32: null, systematic mutation set PMID:24968945
- PAU8: null, systematic mutation set PMID:24968945
- PBS2: null, systematic mutation set PMID:24968945
- PCA1 (cation-transporting P-type ATPase PCA1): null, systematic mutation set PMID:24968945
- PCS60: null, systematic mutation set PMID:24968945
- PDA1: null, systematic mutation set PMID:24968945
- PDB1 (pyruvate dehydrogenase (acetyl-transferring) subunit E1 beta): null, systematic mutation set PMID:24968945
- PDC1: null, systematic mutation set PMID:24968945
- PDR1 (drug-responsive transcription factor PDR1): null, systematic mutation set PMID:24968945
- PDR16: null, systematic mutation set PMID:24968945
- PDX3: null, systematic mutation set PMID:24968945
- PEF1: null, systematic mutation set PMID:24968945
- PEP3: null, systematic mutation set PMID:24968945
- PEP4: null, systematic mutation set PMID:24968945
- PET8: null, systematic mutation set PMID:24968945
- PEX2: null, systematic mutation set PMID:24968945
- PEX29: null, systematic mutation set PMID:24968945
- PEX30: null, systematic mutation set PMID:24968945
- PEX31: null, systematic mutation set PMID:24968945
- PEX4: null, systematic mutation set PMID:24968945
- PEX8: null, systematic mutation set PMID:24968945
- PFA4 (palmitoyltransferase PFA4): null, systematic mutation set PMID:24968945
- PFD1: null, systematic mutation set PMID:24968945
- PFK26: null, systematic mutation set PMID:24968945
- PGD1: null, systematic mutation set PMID:24968945
- PHM7: null, systematic mutation set PMID:24968945
- PHO2: null, systematic mutation set PMID:24968945
- PHO23: null, systematic mutation set PMID:24968945
- PHO4 (phosphate-sensing transcription factor PHO4): null, systematic mutation set PMID:24968945
- PHO80: null, systematic mutation set PMID:24968945
- PHO81: null, systematic mutation set PMID:24968945
- PHO85: null, systematic mutation set PMID:24968945
- PHO86: null, systematic mutation set PMID:24968945
- PHO90 (SPX domain-containing inorganic phosphate transporter): null, systematic mutation set PMID:24968945
- PKR1: null, systematic mutation set PMID:24968945
- PLB2: null, systematic mutation set PMID:24968945
- PLC1: null, systematic mutation set PMID:24968945
